Organism: Mus musculus
Source: Enrichr library Allen Brain Atlas
Set type: genes expressed above or below the brain average in a brain structure
Resource: http://www.brain-map.org/

Up-regulated or higher (301):
Slc13a5, Crisp2, Pde6a, Gpr85, Klk12, Acot8, Sema3a, Pbld1, Cda, Kazn, Hook3, Il36g, Runx1t1, Lrrc69, Acvr2a, Pglyrp3, Vil1, Cckar, Plxnc1, Pex5, Oma1, Get4, Nup43, Gabrb1, Vrk2,
Ccl11, Mab21l1, Il17d, Commd5, Eif4ebp3, C10ORF35, Tmem128, Dhcr7, Ccdc137, Smpx, Kcnv2, Pcdh11x, Kcnj16, Rprm, Lime1, Klhl36, Zgpat, Tnfaip3, Mrgprx2, Sesn3, Mybpc3, Bpifb3, Rnf183, Cuzd1, Ccin,
Osgin1, Tert, Ccdc122, Gch1, Foxj3, Mrps5, Scn5a, Lyzl6, Gnpat, Tmie, Ift56, Trmt6, Spint1, Tacr1, Pah, Gpc6, Rcl1, Slc34a2, Mad2l1bp, Il17a, Zfp524, Hoxb1, Efna2, Hyal3, Kprp,
Adgrl2, Deup1, Vps16, Dmrtb1, Wnt5a, Dhrs11, Fhl1, Myh11, Mboat7, Ccdc93, Meltf, Zfp507, Ilkap, Rspo3, Tekt3, Hnf1b, Casr, Lrrc25, Ccdc42, Slc25a43, Gdpd2, Tmem35a, Spink1, Nup160, Tnfrsf12a,
Dicer1, Nr2e1, Nr2f1, Cdkn2c, Ngb, Rxrg, Aldh3b1, Glra3, Rpl21, Nle1, Ssr3, Mrpl27, Ssbp4, Adgre5, Ror2, Fign, C4ORF26, Wfikkn2, Prss21, Mesd, Kcne4, Sptlc1, Pef1, Wdr19, Cspg4,
ZNF483, Il25, Fahd1, Exosc5, Spice1, Trib2, Tmem82, Cd163, Erlin1, Kdm4b, Tmem219, Rtl3, Ift27, Slc22a13, Zbtb12, Slc16a14, Six1, Lck, C19ORF44, Rax, Lrba, Ets2, Bcl2l12, Stac2, Ca13,
Scg2, Cdh16, Acap3, Loxl1, Cpa3, Nme3, Epx, Rnpepl1, Pnmt, Gps2, Angptl7, Btg4, Tceal9, Mrpl52, Penk, Slc31a2, Ankmy2, Tram1l1, C12ORF50, Prr15l, Camk2d, Trhr, Ppp1r7, Gfod2, Pigm,
Exosc2, Spem1, Tmem39b, Slc43a1, Fgr, Gngt2, Adgrg4, Lypd1, Galnt11, Pcdh18, Tox3, Stat5b, Cd209a, Klk5, Cblc, Bdh2, Tomm6, Mfng, Cbx5, Fli1, Zhx2, Dsg1a, Klhl5, Esyt3, C16ORF93,
Eefsec, Soat2, Il2rg, Trim26, Slc52a2, Pak3, Mc4r, Zbtb7c, Zbtb34, Fbxo8, Smc5, Adcy6, Wfs1, Wtip, Clec7a, Rfx1, Gja5, Tfap2a, Adamts13, Arl4a, Egln2, C11ORF57, Lrrc18, Pias4, Tll2,
Fbxo10, SLC22A24, Icos, Aurkb, Rhbdf2, Myh4, Hinfp, Ccl24, Cep63, Kcnk13, Mov10, Ap2m1, Xpnpep2, Krt40, Necab2, Hspa1l, Plekha1, Proc, Ccnb1, Tmem9, Zscan21, Pwwp3b, Kti12, Cdrt4, N4bp1,
Terf2ip, Eif4enif1, Amigo3, Pick1, Ripply3, Slpi, Opn1mw, Ppm1m, Sgk2, Lilra5, Hdgf, Zwint, Akap3, Grik1, Kcnk10, Tmc4, Btc, Pcdha4, Pnlip, Crim1, Pip5k1b, Adcy5, Alx3, Kctd19, Dlg5,
Smpd4, Pnck, Mst1r, Npas4, Tmlhe, Ears2, Gprc6a, Npy2r, N4bp2, Psme1, Cops8, Mrps31, Piwil1, Pkig, Marcksl1, Ankrd34a, Nme4, Gnaz, Alx1, Marveld2, Wnt1, Rab27a, Hes5, Tada1, Aldh18a1,
Sdk1

Down-regulated or lower (300):
Aard, Abcb8, Abcb9, Acss2, Adam11, Adipor2, Ak4, Amn, Ankrd34b, Ano10, Antkmt, Apcs, Aqp9, Arhgef10, Asb5, Aste1, Auh, Bach2, Bdp1, Best1, Bicd1, Bltp3a, Bphl, C12ORF65, C15ORF27,
C19ORF24, C1ORF159, C1ql4, C22ORF23, C2ORF44, C8ORF76, C9orf72, Carmil1, Ccdc116, Ccdc18, Ccdc97, CCL3L3, Cd207, Cdhr3, Cdkl1, Cerk, Cish, Clec10a, Clvs1, Col15a1, Coro6, Cox4i2, Cpm, Cpvl, Crygs,
Ctrc, Cxcl3, CYHR1, Dand5, Daxx, Dcdc5, Ddit3, Dedd2, Dexi, Dhx35, Dnmt3a, Dpt, Dscc1, Dtl, Dytn, Edn1, Egfl8, Ehd3, Ehmt1, Eif1b, Eif2b5, Eif5a2, Emb, Eml3, Entrep1,
Eogt, Etfa, Etfb, Etfdh, Ets1, Fam184a, Fam185a, Fam53c, Fam78b, Fastkd2, Fbxl17, Fbxw5, Ffar3, Fgd3, Fgf18, Fn3k, Fnip2, Frmd4b, Fryl, Fsip2, Fto, Fut4, Gab1, Gdf3, Gfus,
Gga3, Gnb3, Gpbp1l1, Gpr158, Gpr180, Grm6, Gxylt1, Hdhd3, Hdx, Hecw2, Hexim2, Hvcn1, Iah1, Iars2, Idua, Igf1r, Iho1, Il15ra, Immt, Ing3, Inpp5j, Ints12, Itfg2, Itgb1bp1, Jrkl,
Kat5, Kcnj11, Kcp, KIAA0391, KIAA1751, Kif26a, Klhl9, Krt84, Lamtor2, Larp4, Lct, Letm2, Llgl1, LOC101929469, LOC728637, Lsg1, Lsm5, Ltc4s, Lypla1, Mageb5, Map3k8, Marchf11, Mbd2, Mcm8, Mdga2,
Med18, Mettl1, Mfsd12, Miga1, Mlana, Mmp7, Mospd2, Mrpl34, Mrpl47, Msh6, Mthfd1, Mul1, Mxd1, Myo1d, Mypop, Ndufa1, Ndufb5, Ndufc1, Nfe2l3, Nfkbib, Nkd1, Npc1, Nr2e3, Nrbp1, Nudt19,
Nup133, Nup54, Nus1, Ociad1, Or2b11, Pak1ip1, Paqr5, Paqr8, Pcid2, Pdcd2l, Pdcd6, Pdcl3, Pde8a, Pex13, Phb1, Phlpp1, Pkn3, Plaa, Pmel, Pnliprp1, Pom121l2, Pptc7, Prkra, Prr18, Psmb2,
Psme3ip1, Ptchd1, Pter, Qprt, Rad50, Ralb, Reps2, Rhpn1, Rigi, Rinl, Rnf103, Ros1, Rps17, Rtn4ip1, Ruvbl2, Scand1, Scgn, Scn4b, Sdcbp, Sec24a, Sec24b, Sema7a, Septin7, Serac1, Sgo2a,
Skap1, Skic3, Slc15a3, Slc16a12, Slc20a1, Slc22a3, Slc25a39, Slc2a2, Slc35d2, Slc39a14, Slc5a12, Slc61a1, SLFN12L, Smarcd2, Snn, Snrnp35, Sox13, Sp1, Spef1, Srd5a3, St6galnac1, St8sia1, Stard5, Stard9, Stk31,
Stk38l, Stox1, Stxbp3, Suclg1, Sun2, Syce1, Tbcd, Tcirg1, Tcp11l1, Tdrd1, Teddm1a, Tektl1, Tiparp, Tmem126b, Tmprss5, TNFRSF10A, Tonsl, Trim36, Trp53i13, Tsga13, Tspan11, Ttc36, Tubd1, Txndc17, Tymp,
Ube3c, Ufsp2, Ugcg, Unc5b, Urod, Utp3, Veph1, Wfikkn1, Wnt6, Wwp1, Xrra1, Zbtb40, Zdhhc9, Zfhx4, Zfp1, Zfp30, Zfp354b, ZNF266, ZNF395, ZNF519, ZNF804B, Znhit2, Zswim5, Zup1, Zyx

Gene set: medial amygdala, anteroventral part
